Organism: Homo sapiens
Source: Harmonizome dataset TargetScan Predicted Nonconserved microRNA Targets
Set type: microRNA
Association: target gene-microRNA associations predicted using nonconserved miRNA seed sequences
Measurement: association by computational motif search

Genes (185):
FAM24A, ADGRF2P, ACTC1, ASPH, FAAH2, SLC52A1, ZNF230, SLC38A11, ZNF721, NAT8B, GPBP1L1, PBLD, SCD5, TMSB4Y, MTFMT, UCHL5, SLC25A16, ZFAND1, MMP10, CABS1, COX20, MAGEC2, TMEM267, MKRN2, IRF1,
TCFL5, IBSP, MFF, SLC25A45, CHM, SLC6A17, HES2, IL33R, SGPP1, PGBD2, CCDC89, ANP32E, CHKA, TRIP13, PSMD5, PPM1D, KLK12, GLUL, PRR27, MSR1, PRSS12, GHSR, PDE1A, ME1, CDKL4,
LOC100130705, AADACL3, MMAA, ZNF595, DEUP1, TRIM6, SLC39A8, CCDC186, RNF187, SMIM5, PGAM4, IL36B, OSGIN2, ACADL, BTLA, SLC10A7, HBS1L, STEAP2, GAA, PTGFR, LRRC8D, P2RY13, AIDA, LRRC1, CDH10,
KLRF1, SYNPO2, KIAA0825, TRIP11, PAXIP1, BPHL, SLC11A2, SLC5A12, ANO3, LRP1B, S1PR3, DLGAP2, DPY30, EMB, LRRC38, RNF2, TSTD2, FHL2, TMEM74, RAPGEF3, MRPL17, ASB5, YIPF4, MAML3, GHR,
CHD2, VASH2, TNFRSF13B, VPS36, SMIM43, ESCO1, PAPSS2, RASAL2, CCR9, CXCL5, YWHAZ, CRHBP, SNX18, PTPN22, CTCFL, IFIT2, CES5A, C7orf25, AXDND1, PCSK6, ZNF492, SYPL1, MPZL2, TRIM36, TRIM33,
CETN1, COL19A1, SLC5A7, NRAS, TM2D2, HDAC9, TMEM154, ZBED8, DIDO1, ACAA1, GPD2, ZNF264, SLC39A12, KATNIP, MOAP1, TENT5A, RPE65, RSRC1, ZNF530, CNKSR2, TRHDE, DMRTC1, ARFGEF1, MRS2, CNDP1,
SVIP, RAD51B, DMRTC1B, VDAC2, NOM1, NPTX1, PRAMEF1, XG, OR51E1, ZNF804A, ZNF17, TMPRSS11B, ODAPH, SYN3, SMU1, AQP4, DMRT1, ARL2BP, SNTB1, GOLGA8B, GOLGA8A, ZNF813, MED19, MBLAC2, TENM1,
ZNF805, MAST3, TET2, AMACR, TESK1, KMO, WDR76, COL11A1, VAX1, NCBP1

Gene list: hsa-miR-363
microRNA 363. microRNAs (miRNAs) are short (20-24 nt) non-coding RNAs that are involved in post-transcriptional regulation of gene expression in multicellular organisms by affecting both the stability and translation of mRNAs. miRNAs are transcribed by RNA polymerase II as part of capped and polyadenylated primary transcripts (pri-miRNAs) that can be either protein-coding or non-coding. The primary transcript is cleaved by the Drosha ribonuclease III enzyme to produce an approximately 70-nt stem-loop precursor miRNA (pre-miRNA), which is further cleaved by the cytoplasmic Dicer ribonuclease to generate the mature miRNA and antisense miRNA star (miRNA*) products. The mature miRNA is incorporated into a RNA-induced silencing complex (RISC), which recognizes target mRNAs through imperfect base pairing with the miRNA and most commonly results in translational inhibition or destabilization of the target mRNA. The RefSeq represents the predicted microRNA stem-loop. [provided by RefSeq, Sep 2009] (NCBI Entrez Gene Database, 574031)
Link: http://www.targetscan.org/cgi-bin/targetscan/vert_70/targetscan.cgi?mirg=hsa-miR-363
